Transcription factor: FOXB1 (forkhead box B1)
Species: Homo sapiens
Database: ChEA3, Enrichr query co-occurrence library
Content: the 300 genes that most often appear with the factor in gene lists submitted for enrichment analysis

Co-occurring genes (292):
GBX2, EN2, OTX2, SOX1, INSM1, IRX3, ZIC2, GATA3, LHX1, LHX5, SP8, PAX6, NR2F2, POU3F2, PAX3, PAX7, MSX1, PITX2, SLC6A2, FOXD3, IRX5, IRX1, SOX2, EBF2, POU4F1,
EVX1, POU3F3, SALL1, LMX1B, SALL3, FOXC2, ONECUT2, LHFPL3, CELSR1, CACNA1E, ZIC3, ZIC1, EN1, SHOX2, BHLHE40, EGR1, PLPPR3, PAX5, HHAT, IRX2, CACNA1A, MEIS1, LHX9, CHD6, FOXC1,
EBF3, EOMES, OLIG3, SOX21, FOXA2, BARHL2, EBF1, SIX3, ONECUT1, PRDM1, FOXA1, CYP26A1, ZFHX3, SOX17, PROX1, ZBTB16, FOS, TCF7L2, TFAP2A, AURKB, LHX2, NR2F1, ZIC5, MAFB, NEUROG2,
MEIS2, NEUROG1, RORA, EGR2, PAX2, MSX2, PTP4A3, SOX9, NTRK2, SOX3, LPAR1, UNCX, OSER1, CXCR4, EMX2, CDX2, BCL11A, BMP7, RFX4, FZD10, FZD9, HOOK2, EMX1, RGMA, ZIC4,
PCDH8, MYCN, TBX1, FEZF1, OLIG2, TINAGL1, OTX1, LMX1A, LEF1, POU3F1, CBLN1, GFI1, NPTX2, NCOA3, NR4A2, NTN1, FOXG1, ESRRG, PHOX2B, CRABP1, TFAP2C, GDNF, NPPC, MECOM, HOOK1,
IRX4, ISL1, PAX9, SOX11, EFNA2, SATB2, CUX2, GATA4, FEZF2, GAD1, TBX15, DMRTA2, GATA2, NR5A1, DLX2, DLX1, GSX1, GLI2, PXDN, HOXB3, FST, TBXT, PMAIP1, PDGFRA, SIM1,
GSC, TFAP2B, SFRP2, ATF3, GLI3, ACTA1, POU4F2, NR5A2, FOXQ1, COL2A1, CDKN1A, ZEB2, CCN1, PRPH, TBX3, HOXA3, HOXC8, CDH4, KLF4, BCL11B, ID4, SHH, HOXA2, TWIST1, BARX1,
NRN1, NFIA, MELTF, EFNA5, NR2E1, HOXB8, EGR3, HOXC4, HOXD11, FOXD2, DBX1, IGF2BP1, ALX4, GRID2, ASCL1, ADGRB1, DLX5, ROBO3, MNX1, MN1, EPHB1, SOX14, HMGA2, ST8SIA2, HOXB6,
GATA6, SIX2, PITX1, BARHL1, DHX15, LHX8, CCND1, GRIK5, HOXB2, SP5, RUNX1, GRIK3, TAL1, NFATC1, HOXA1, UNC5B, NHLH2, SPSB4, OTP, GATD3, HOXD9, ADGRV1, DUSP6, HOXB9, IRF4,
LBX1, CACNA1B, ID3, TRPM2, PDE10A, VIM, SOX18, HNF1B, KIF26B, ELAVL2, SFRP1, FGF8, NELL2, PTPRU, HOXA5, SIX1, LRIG1, EYA2, CCND2, WNT5A, ALDH1A2, SDK2, STC2, HOXA7, MRTFA,
EPHA7, JUN, ADM, FOXF2, FOXD1, CYP1B1, MMP25, NEFM, FGFR1, TBX4, CDH2, ADRA2A, RBFOX1, S100G, DACH1, GREM1, HMX1, DLEC1, GAS1, SHISA2, BMP2, CXCL10, DLX6, NPAS3, NPBWR1,
SYT6, TBX2, NEFL, OLIG1, HOXC6, NGFR, LRP2, BARX2, GFRA1, NEUROD1, CADPS2, PRKRA, HOXD10, FGFR3, PDHX, TENM4, FOXL1
